# DMRT3 (doublesex and mab-3 related transcription factor 3)

Organism: Homo sapiens
Source: ChEA3 tissue library, retina
Content: genes co-expressed with the factor in samples of this tissue

Co-expressed genes (300):
CH17-140K24.5, KLHL4, ALX1, ARL4C, NKX3-2, CST2, PIERCE2, TMEM233, PTGES3, CPA3, RP11-1070B7.2, HOXB8, TAF13, HOXB9, CCNJL, KPNA3, ANKRD1, STX2, PDE1C, CH507-42P11.2, PCDHB16, TBX10, XKR3, AMIGO2, RAD23B,
TMPOP2, PCDHB2, CTB-60B18.15, VPS26A, MME, GAR1, UBE2FP1, AC090774.2, RP11-201K10.3, ATP8B1, TMEM255B, RP11-564P9.1, KRT10, SDC1, CBFB, C1QTNF2, ACTR2, MAT1A, UBE2Q2P16, CH17-260O16.1, RP11-540B6.3, SHOX2, IGKV1OR-2, RP11-426L16.10, DPY19L1,
TMEM158, SFRP1, CFAP45, CCDC59, HMGA1P8, RP11-603J24.9, CATSPERQ, NR2F1, RP11-350D17.3, SPAG1, TRBV10-3, RP11-73M18.2, FOXD2, AC009238.8, TPM4, CSPG4, PHLDA1, CCKBR, AGAP7P, CTB-60B18.23, SNRPA1, CTD-2587H24.1, TPT1P8, CH507-42P11.8, C12orf75,
NUDT15, RP11-344E13.1, CUL4B, DLG1, ATP5MC1P4, SMNDC1, KPNA7, LOC440461, RNASEH1P1, RP11-927P21.5, PCDHA6, FOXB1, KCNIP3, CAMK1G, XRCC4, RP11-23J9.6, RAP1BP1, RP11-475I24.7, GADD45A, STEAP1B, RP4-733B9.1, SLC26A4, PCNPP3, RP4-595K12.2, PHLDA2,
CTD-2367A17.1, LA16C-13E4.3, UCN2, DYSF, MMP2, RP11-351O2.2, ENTPD7, WNT5B, CDC42EP3, LHB, TFDP1, ALG1L13P, RP13-104F24.1, GDF6, GALNT16, CDK17, HTATSF1P2, CHKB-CPT1B, CTD-2021K4.1, RP11-373E16.1, DCK, SRF, GOLGA8G, TRBV12-4, ITGA5,
AC010878.3, RASA3, MAMSTR, CDK11A, UGCG, CABLES1, CORO1C, CASP6, EDEM1, KIFBP, LRP12, RAD1P2, CCBE1, TEAD3, ERLIN1, RP11-529A4.4, HSF2BP, MZT1, RPS29P2, DQX1, STRAP, RP11-540B6.2, RP13-104F24.3, KRTAP1-5, PCGF6,
RP11-114H23.3, NPIPA2, SMN1, DYRK3, PIP5K1A, CGB8, AC009237.17, AC009238.7, KLF10, UBE2A, RP11-10K17.3, RP11-110I1.5, NKX2-5, CMKLR2, RPL18P11, VCL, ISCA1P1, FOSL1, SEMA6B, OR4G3P, MGAT5B, PKDREJ, AC079767.3, PSMD4P1, BMAL2,
CTD-2161E19.1, RP11-703I16.3, SNRPGP15, RP11-927P21.4, TRAM2, RP11-874G11.1, AC254995.1, FMNL1, ADAMTS14, NPIPA3, RP11-58A11.2, NPS, UGDH, FOXM1, IQCF4P, RP11-746M1.2, TMSB4XP6, UBE2J1, NEXN, AC009237.16, PDLIM1P4, EPS8, GLIPR1, RP11-274B21.12, GAS6,
C1QTNF9B, WEE1, STEAP1, RRS1, FOXA1, RP11-370I10.4, LIMA1, CTB-60B18.6, SH3BP4, ATP10D, PLA2G12AP1, AF196972.4, RP11-1018J11.1, HCG4B, MYOF, ISOC1, BLOC1S2, FOXC2, STC2, C4orf46, ZNF77, CYP2C60P, STEAP3, CTB-60B18.17, CPOX,
IL1RAPL1, GTF2H2B, NLRP10, SYCE2, CDC37P1, CIMAP1D, AC006449.1, AC006449.2, PSIP1, RP11-208C17.4, LIX1L, LAG3, AC126544.4, BRMS1L, SRSF9P1, CDRT15, RP3-417G15.1, CSF2, PCNP, RP11-521C10.1, EOGT, UTP3, MARCHF5, RUNX2, AC114776.1,
MTMR6, RP11-1109M24.13, IFNWP19, ARTN, ASIC1, ASB1, AC004159.1, DNAJC25, S100A16, AL109927.1, ZNF703, BEND3P1, RP11-259G18.2, LPCAT2, RP11-168J18.6, NMT2, HYI, AC093106.4, SKP1P3, SPANXN3, FHIP2A, CENPS, TMEM44, HESX1, SLC26A6,
SCD, SPANXN4, COMMD8, ISM1, MEGF6, SLAMF7, CLIC4, PGRMC2, TRGV4, YWHAZ, KRT81, RP11-29H23.5, FAM3C, GS1-393G12.13, LCE3D, MLXIP, PCDH8P1, MSRB3, GREP1, SERINC2, MTMR2, SLCO1B3, SEPTIN2P1, ZNF603P, SBK2
